TG(20:3n6/22:5(7Z,10Z,13Z,16Z,19Z)/o-18:0)
Homo sapiens, Harmonizome dataset HMDB Metabolites of Enzymes

Link: http://www.hmdb.ca/metabolites/HMDB53988
Set type: metabolite
Association: protein-metabolite associations by manual literature curation
Measurement: association by literature curation

Genes (34):
APOA1 APOA4 APOA5 APOB APOC3 APOE CD36 CEL CES1 CETP CPT1A CPT1B CPT2 DGAT1 DGAT2 LIPA LIPC LIPE LIPF LIPG LPL MGLL MOGAT1 MOGAT2 MOGAT3
MTTP P4HB PLB1 PNLIP PNLIPRP1 PNLIPRP2 PNPLA3 PNPLA4 SLC27A1
